selenotransferase activity
Bos taurus, Gene Ontology annotations

Catalysis of the transfer of a selenium-containing group from one compound (donor) to another (acceptor).

Identifier: GO:0016785
Synonyms: transferase activity, transferring selenium-containing groups
Parent terms: is a transferase activity
Child terms with annotated genes: O-phosphoseryl-tRNA(Sec) selenium transferase activity (1)
Aspect: molecular function
Evidence codes: IEA electronic annotation

Genes annotated directly (1):
- SEPSECS (Sep (O-phosphoserine) tRNA:Sec (selenocysteine) tRNA synthase): enables, IEA
